Organism: Rattus norvegicus
Source: Gene Ontology annotations
Aspect: molecular function
Evidence codes: IBA biological aspect of ancestor; IDA direct assay; IEA electronic annotation; ISO sequence orthology

Genes annotated directly (10):
- Haspin: enables, IEA; ISO
- Hipk4: enables, IEA; ISO
- Ccnb1 (cyclin B1): enables, ISO
- Mst1 (macrophage stimulating 1): enables, IDA PMID:21572393
- Cdk1: enables, IDA PMID:19821535; IBA; IEA; ISO
- Cdk5: enables, IDA PMID:16407116
- Cdk2: contributes to, ISO
- Slk: enables, IDA PMID:21572393
- Baz1b (bromodomain adjacent to zinc finger domain, 1B): enables, IBA
- Map3k7: enables, IDA PMID:16125722

Further genes annotated to more specific terms (21):
- Atm
- Atr
- Aurka
- Aurkb
- Bub1
- Cdk9
- Chek1
- Dcaf1 (DDB1 and CUL4 associated factor 1)
- Dyrk1a
- Jak2
- Pkm
- Pkn1
- Prkaa1
- Prkaa2
- Prkaca
- Prkca
- Prkcb
- Prkdc
- Rps6ka4
- Rps6ka5
- Vrk1

GO term: histone kinase activity
Catalysis of the transfer of a phosphate group to a histone.
Identifier: GO:0035173
Parent terms: is a protein kinase activity; is a histone modifying activity
Child terms with annotated genes: histone H1 kinase activity (3); histone H2A kinase activity (3); histone H3 kinase activity (13); histone H2B kinase activity (2); histone H2AX kinase activity (5)
